Gene set: amyotrophic lateral sclerosis
Species: Homo sapiens
Database: Harmonizome dataset GWASdb SNP-Phenotype Associations
Description: A motor neuron disease that is characterized by muscle spasticity, rapidly progressive weakness due to muscle atrophy, difficulty in speaking, swallowing, and breathing. (Human Disease Ontology, DOID_332)
Link: http://jjwanglab.org/gwasdb/gwasdb2/gwasdb2/go_trait/HP:0007354
Set type: phenotype
Association: gene-phenotype associations by manual GWAS curation
Measurement: genetic association by data aggregation from genome-wide association and other genetic association studies

Genes (617):
UNC13A, C9orf72, KCNG2, SUSD2, KRT18P55, PARVA, APBB2, KIFAP3, MOB3B, TIAM1, ST3GAL3, KIAA0040, ANKRD29, CENPV, SARM1, KCNC1, KIAA0513, ARAP2, STK36, NRXN1, SUN3, LAMA3, SCN8A, ARHGEF2, C7orf57,
TRIM27, IFRD1, CNTNAP2, ITPR2, SELL, ATXN1, FMN2, NXPH1, DAB1, IFT74, CNOT2, PTPRF, KDM4A, ZFP64, NRXN3, SUSD1, PHC1, SHROOM3, FAM149A, CPNE4, PCSK5, SLC71A2, CNTN4, THSD7A, DISC1,
MORN2, SLC39A11, NT5C1A, ANKS1B, CSGALNACT1, SPAM1, LIPC, FHDC1, OPRD1, LOC100652824, CHAMP1, IFI44L, CEP44, TAFA5, CREB1, PKD1L1, DDX31, ABTB3, SLC25A26, SRGAP3, TMEM132C, PCSK6, ELAVL2, CRHBP, PAK4,
TAFA4, GRIN2B, MGLL, TACC2, TLR10, PIGL, CDC42BPA, FARP1, ALLC, GPC6, DNM1L, SOX5, FAM194C, LRPPRC, CD1E, ARSG, PDE4B, SLC8A2, PTPRN2, SAMD3, LOC100652894, SUGCT, CDH13, MIS18A, UPF2,
DCHS1, TCEA1, ABAT, DEPDC5, HABP2, KLHL29, CYRIA, RNF14, MED17, RBFOX1, ERC1, IQGAP2, OSBP2, OPCML, AGBL4, CABIN1, SH3TC2, MAN2A1, POF1B, SLCO4A1, NRF1, ZBTB38, KCNQ1, NKRF, SPON1,
TMEM132D, LOC728392, MAP3K20, GRK3, NAMPT, FBXO8, ROBO3, PAX7, RBMS2, DSCAM, GRIK2, TEK, ZNF385B, AGAP1, TLR1, ERICH5, MGAM, FAM13B, STX17, EXO1, MPZL1, TMEM91, GNG7, ATP2C2, SGMS1,
CNTN5, HCG26, MAOB, GMDS, PCNX1, LTBP2, TRPM1, ZDHHC23, TRMT2B, C2CD2, SUSD3, REPS2, ZNF382, IGBP1, SYTL4, RORA, IL1RAPL2, RAB3C, CDKAL1, CHCHD3, NLGN4X, DMD, RAB9A, GLRA2, KLHL4,
BARD1, TMTC2, FGF1, TUBB, CCL25, LOC400958, ACOT9, CAPN9, NELL1, KCTD8, HS3ST4, ZNF185, VCAN, IQCJ, CADM2, GRIA3, NRK, FER, CREB5, SSTR5, CALN1, SLC35F3, FHOD3, NSMAF, TNPO3,
CAPN13, ATP6V0D2, ZNF839, FRMPD4, EPCIP, NAALADL2, CTNND2, LOC100533997, SSBP3, ASPH, SLC2A13, KALRN, KLF8, TGOLN2, BEX5, PDLIM5, GLI2, PRPS2, THTPA, APOO, RNGTT, ADARB2, NHSL1, AKAP7, LINGO2,
ATXN7L1, TBL1X, OR8G5, ZNF271P, ZNF414, GDPD2, ALAS2, EYA1, PASD1, PLGRKT, MAPK1, FGF13, ALK, ACYP2, FAM13A, FGF12, GNAT2, COL14A1, WDFY3, STAC, PLXNA2, DIAPH2, RTN4R, SNRPD3, PRKX,
CCDC3, SLIT3, NKAIN2, TULP4, GLT8D2, TTC29, WWP2, MACROD2, IQGAP1, SHROOM4, AKAP12, IGSF1, LRP1B, MYH11, LGSN, ARHGAP8, PCDHGB4, SGPP2, PCDHGA11, ERG, UNC13C, TP63, LRRFIP1, CENPF, JARID2,
ERGIC1, ZNF423, LURAP1L, GUCY2EP, ROBO2, OR1E2, ANXA5, LARGE1, GLS2, EFHC2, DHRS3, TMEM200A, LRIG1, IL1A, KSR2, SLC9A8, ZMAT1, OGT, GABRA3, ZSCAN30, NALCN, INSR, APP, OPRM1, MAGEA11,
ADAMTS14, GABBR2, BBS9, CAST, SORBS2, PCDH15, FAM133A, PRKN, DPYD, STARD8, PPP1R16B, BCL6, TMPRSS13, CSMD1, KCNMA1, NALF1, CAPZA1, DPF3, PLCB1, PTCHD1-AS, CACNA2D3, KLHL15, GRM7, SNTG2, GUCD1,
SYTL3, LOC100128714, GXYLT2, MIR4500HG, SEPTIN6, BNC2, LOC100506272, KDM5A, KDM4B, EVC2, TAFA1, BTBD16, RAPGEF5, CTNNA3, CACNA2D4, DTNA, STAG2, ADCYAP1R1, CC2D2A, HYCC1, IGFN1, SLC38A1, CXorf58, LOC100507662, SEZ6L,
ABCA9, APOOL, TBXT, LOC285692, IL36B, GRM3, GLIS3, MXRA5, NEO1, OSBPL1A, TVP23C-CDRT4, NTRK3, KCNE1, RTF2, MYO1D, KCNIP4, TVP23C, INS-IGF2, MAP3K21, NKAP, FREM3, ENDOD1, CAMK1D, FRS2, CELF4,
ZNF804B, METTL24, C6orf58, FMN1, RBKS, COQ8B, PGCKA1, IPPK, AWAT2, IL1RAPL1, ABCA13, CDH12, LAMP2, KCNMB1, TRIM2, IQCE, SDK1, OLFM3, ADAMTS20, CLEC2A, PREX1, MIDEAS, CCSER1, MYO1F, KL,
COL7A1, PLEKHG6, PRKAG2, IRAK3, ANKS4B, PTPRT, ADH7, SGCZ, PLA2G4E, RAB40B, TGIF1, SPAG16, HNF1B, WWOX, SEPTIN9, PARVB, SH3KBP1, NEIL3, MAP3K15, CDK13, FHIT, ZFPM2, ZHX2, NPLOC4, CREB3L2,
PPP1R14C, COBLL1, HECW1, ATP6V1E2, SNX29, PHF21A, TANGO6, PPP1R12B, SLC6A1, RAMP3, GAS6, COL4A6, GRIK4, AVEN, GALNTL6, DCC, MYO10, LOC100128554, RGS6, SYNJ2, MED16, PRKCA, LINC00545, SRRM4, PRKCQ,
SYNE3, MYO18B, PALM2AKAP2, PXDNL, RXRA, ABCC4, KCNN3, TTC3, NPTXR, LUZP2, UPB1, NCKAP5, MALRD1, TIPARP, CD1A, MTUS2, ADGRF5, INAVA, ZNF652, ORC5, GRIP1, SORCS2, EDA, UBR3, NAV2,
SLC24A2, KIF13B, MKLN1, PLA2G12B, PTPRD, ASIC2, GALNT17, CSRP1, AK8, BLK, ARHGEF3, VSNL1, ACOXL, LDLRAD4, TNMD, JPH3, NUB1, COL28A1, RPS6KA6, FMR1NB, LINC01121, SLC35C1, TRIM44, PALD1, LRGUK,
HDAC4, CAPG, CTIF, SLC6A5, TNIK, PIWIL4, TENM2, ADNP2, ANO1, GFRA1, VASH2, DAOA-AS1, SPATA22, KCNMB3, PBX1, COLEC12, RPL39, MDGA2, CCDC73, STAP1, CDH23, PPP2R2C, DHX35, FNDC3A, LOC100129636,
KRT4, GRM8, ZDHHC13, ADCY2, HTR2A, NAV3, PCDH19, RAPGEF4, MID1, RIMBP2, ENOSF1, SYN1, SHROOM2, COL27A1, ZBTB20, RAPGEF2, GALNT15, RNF17, DPH6, BABAM2, TMTC1, CEP104, PRLR, GALNT2, ARHGEF37,
TANC1, HMCN2, ADORA1, GPC4, GPR176, MRTFB, FTO, FNBP1, LASP1, COL4A2, COL19A1, DOCK8, CCDC162P, DCUN1D2, ENTREP2, ERBB4, LOC100506023, GNA14, PRDM16, ZNF724, CIMIP2C, MTHFD1L, GRID2, CD99L2, MAST4,
HLA-DOA, CNTN6, SATL1, DTD1, SUN1, HDAC8, RPF2, OR2J3, WDFY2, ARNT2, SGSM1, UNQ6494, ATP1A4, RAP1GAP2, SPTLC3, TLE2, NEK2, TENM1, RNF126, DCLK1, NOL4L, ERICH6B, BANK1, RNF122, TLR8,
PLEKHA7, CDH4, IQSEC2, PDZD2, SPATA16, SAMD5, FER1L6-AS1, RGS9BP, NPR3, RBFOX3, PTCHD1, ATP2B3, AGBL1, PACRG, ASPA, PFKP, PLXDC2
